Methylobacterium radiotolerans JCM 2831: curated Gene Ontology annotations
Source: UniProt-GOA
Evidence codes: ISS sequence or structural similarity

glycerol kinase activity (molecular function, GO:0004370)
- glpK (Glycerol kinase): enables, ISS

glycerol metabolic process (biological process, GO:0006071)
- glpK: involved in, ISS
